# Goldenhar Syndrome

Organism: Homo sapiens
Source: DisGeNET, all sources
Class: Disease or Syndrome

Score 0.3 or more (1):
- MYT1 (myelin transcription factor 1)

Score 0.1 to 0.3 (9):
- ZIC3 (Zic family zinc finger 3)
- RAB18 (RAB18, member RAS oncogene family)
- TBC1D20 (TBC1 domain family member 20)
- ARID3B (AT-rich interaction domain 3B)
- NID2 (nidogen 2)
- FRMD4A (FERM domain containing 4A)
- SHROOM3 (shroom family member 3)
- AGAP1 (ArfGAP with GTPase domain, ankyrin repeat and PH domain 1)
- PARD3B (par-3 family cell polarity regulator beta)

Score below 0.1, mostly text-mined (11):
- OTX2 (orthodenticle homeobox 2)
- SALL1 (spalt like transcription factor 1)
- PART1 (prostate androgen-regulated transcript 1)
- COX8A (cytochrome c oxidase subunit 8A)
- FGF8 (fibroblast growth factor 8)
- SIX1 (SIX homeobox 1)
- SMARCB1 (SWI/SNF related BAF chromatin remodeling complex subunit B1)
- TSC1 (TSC complex subunit 1)
- EFTUD2 (elongation factor Tu GTP binding domain containing 2)
- CHD7 (chromodomain helicase DNA binding protein 7)
- WNT5B (Wnt family member 5B)

UMLS: C0265240
